Gene set: N-Glycan biosynthesis
Species: Caenorhabditis elegans
Database: WormEnrichr library KEGG 2019
Set type: genes taking part in a curated pathway

Genes (38):
- aagr-3 (Glucosidase II subunit alpha)
- aagr-4 (Glycoside hydrolase family 31 N-terminal domain-containing protein)
- algn-1 (Chitobiosyldiphosphodolichol beta-mannosyltransferase)
- algn-10 (Dol-P-Glc:Glc(2)Man(9)GlcNAc(2)-PP-Dol alpha-1,2-glucosyltransferase)
- algn-11 (GDP-Man:Man(3)GlcNAc(2)-PP-Dol alpha-1,2-mannosyltransferase)
- algn-12 (Dol-P-Man:Man(7)GlcNAc(2)-PP-Dol alpha-1,6-mannosyltransferase)
- algn-13 (UDP-N-acetylglucosamine transferase subunit ALG13)
- algn-14 (UDP-N-acetylglucosamine transferase subunit ALG14)
- algn-2 (Alpha-1,3/1,6-mannosyltransferase ALG2)
- algn-3 (dolichyl-P-Man:Man5GlcNAc2-PP-dolichol alpha-1,3-mannosyltransferase)
- algn-5 (Dolichyl-phosphate beta-glucosyltransferase;dolichyl-phosphate beta-glucosyltransferase)
- algn-6 (putative dolichyl pyrophosphate Man9GlcNAc2 alpha-1,3-glucosyltransferase)
- algn-7 (UDP-N-acetylglucosamine--dolichyl-phosphate N-acetylglucosaminephosphotransferase)
- algn-8 (Dolichyl pyrophosphate Glc1Man9GlcNAc2 alpha-1,3-glucosyltransferase)
- algn-9 (Alpha-1,2-mannosyltransferase algn-9)
- aman-2 (Alpha-mannosidase)
- bre-4 (Beta-1,4-N-acetylgalactosaminyltransferase bre-4)
- dad-1 (Dolichyl-diphosphooligosaccharide--protein glycosyltransferase subunit dad-1)
- dolk-1 (dolichol kinase)
- dpm-1 (Dolichol-phosphate mannosyltransferase subunit 1)
- dpm-3 (putative dolichol-phosphate mannosyltransferase subunit 3)
- fut-8 (Alpha-(1,6)-fucosyltransferase)
- gly-12 (Alpha-1,3-mannosyl-glycoprotein 2-beta-N-acetylglucosaminyltransferase)
- gly-13 (Putative alpha-1,3-mannosyl-glycoprotein 2-beta-N-acetylglucosaminyltransferase)
- gly-14 (Alpha-1,3-mannosyl-glycoprotein 2-beta-N-acetylglucosaminyltransferase)
- gly-2 (Alpha-1,6-mannosylglycoprotein 6-beta-N-acetylglucosaminyltransferase)
- gly-20 (Alpha-1,6-mannosyl-glycoprotein 2-beta-N-acetylglucosaminyltransferase)
- mans-1 (alpha-1,2-Mannosidase)
- mans-2 (Mannosyl-oligosaccharide 1,2-alpha-mannosidase mans-2)
- mans-3 (alpha-1,2-Mannosidase)
- mans-4 (alpha-1,2-Mannosidase)
- mogs-1 (Mannosyl-oligosaccharide glucosidase)
- ostb-1 (Dolichyl-diphosphooligosaccharide--protein glycosyltransferase 48 kDa subunit)
- ostd-1 (Dolichyl-diphosphooligosaccharide--protein glycosyltransferase subunit 2)
- ribo-1 (Dolichyl-diphosphooligosaccharide--protein glycosyltransferase subunit 1)
- srdf-3 (Polyprenal reductase)
- stt-3 (Dolichyl-diphosphooligosaccharide--protein glycosyltransferase subunit stt-3)
- ZK686.3 (putative dolichyl-diphosphooligosaccharide--protein glycosyltransferase subunit 3)
